Organism: Homo sapiens
Source: ChEA3 tissue library, cervix
Content: genes co-expressed with the factor in samples of this tissue

Co-expressed genes (300):
RSPH3, ZNF829, RP11-648O15.1, C6orf141, RP11-229P13.2, ZNF439, CTB-134H23.3, RP3-499B10.3, CPAMD8, COL9A1, AS3MT, CEP112, SULT2A1, ZNF716, ZNF726, GUSBP5, SNX29P2, KCNG4, OTUD6A, DZANK1, TAF8, ZNF99, TLR7, RP11-58E21.1, CA5A,
FREM2, NOS2P3, RP11-231P20.6, ZNF20, AMD1P4, ATP1A4, IFT22, SLC36A2, WDR93, BCAS1, GP2, LRRC37A5P, KCNA7, MTFMT, ZNF432, DYNC2LI1, LY6G5C, ZNF487, DMC1, RP11-74M13.4, POLN, OLA1P2, PDE1B, SLC19A3, USP9Y,
TBC1D27P, XXBAC-BCX105G6.12, PANO1, CCDC24, SLC30A8, GDF5-AS1, PADI4, SSTR2, PMCHL2, PCDHGA8, ZNF101, CLCN3P1, HERC2P8, HERC2P5, SYT5, ZNF875, RP11-302B13.1, NIBAN3, ZIM3, AC098614.2, PPM1K, TRIM69, RAB36, RPS11P6, ZSWIM7,
ZNF461, TCF23, COL28A1, MYL10, KCNJ6, CCL16, AC145141.1, IPO5P1, DEPDC4, IQCN, C2, GABPB2, COX18, RP11-2I17.1, CNTNAP2, EXD1, CYP2B6, KNG1, DMGDH, ZNF250, CFAP107, AL354828.2, OPA3, SUN3, ATP6V0D2,
RP11-153M7.3, RP5-1000K24.2, LRMDA, BHMT, NOTO, FHIT, GFRAL, CLN8, AC092933.4, CELP, SLFN12L, TBXA2R, VSIG1, GSTT4, PTPN7, FAM180A, CFAP299, TRAPPC4, RP11-586D19.1, ZBTB8B, ZFP2, UGT2A1, NSG1, NBEAP1, CRCP,
TIPE3, SEPTIN14, ABHD1, NPAP1P2, CTB-50L17.14, PRND, RP4-673D20.3, TTLL10, SPTSSB, LRRC43, ZIC4, OR7E21P, FAM197Y2, MYH13, PPP1R14BP2, HAVCR1, SNX18P14, ABCC13, CH17-125A10.1, MYH4, MCHR2, AC068044.1, WDR17, AC126365.1, KRTAP5-4,
RAC1P4, CCDC60, GLYATL2, CYCSP35, RP11-262D11.2, BCAS4, RP1-140J1.4, KRT18P51, RBMXP2, KRT8P24, RP11-417N10.5, GFRA1, HNRNPABP1, ATP12A, SNX18P12, AGXT, NRROS, CTD-2349B8.1, MBD5, AC027612.3, RPLP0P2, HNRNPA1P43, PPIAP13, AIRIM, EPHA10,
FAM221A, INSL3, SLC39A5, LGALS14, AC009967.3, GTF2IRD2, CCDC27, TUBA5P, BCORP1, PDE4C, RP11-457M11.6, RAMP3, RELN, NOXO1, BDKRB1, DLEC1, KCNMB2, STARD10, PPM1D, SKA2P1, GTF2IRD2P1, ZNF567, TSLIG3C, AC074019.2, AP006285.1,
AP006285.2, SUCLG2P4, TEKT3, PRORY, PCDHA9, SRP72P2, NLGN4Y, RASL10A, ZC3H12D, GOLGA2P9, TMEM266, RP11-805F19.4, ZNF114, MITD1, DCC, RPL12P42, WFDC11, SPN, SHH, PCDH11X, FSD1, GCC2, RGS11, P2RX2, CCDC144NL,
AC138517.6, DNM1P46, DSCAM, NPM1P27, ZNF540, TMC1, MAGEB10, LAMB4, E2F3P2, RP11-542C16.2, ARL5C, KANK3, SLC60A1, RP4-701O16.5, ZNF83, MYOG, LLNLF-173C4.1, RP11-1016B18.1, PCP4, TMEM86A, GABRB3, HMGB1P39, ZNF826P, AC136289.1, GNRHR2,
CCDC150, PLEKHM1P1, EEF1A1P5, ILDR1, RP13-198D9.4, SMIM22, ITIH5, ORAI2, MTND1P10, NRL, POU5F1B, DDX50P1, SLC14A1, AC111200.2, ZNF264, DTWD2, GRAMD4P3, SAR1B, PTGIS, PKNOX1, RNF223, PNLIPP1, MYO18A, TNFSF14, CIART,
ZNF554, ZNF321P, GPR4, ZNF843, HTN1, FBXO40, GNGT1, SPACA9, AK7, UGT1A1, DTNA, LRTOMT, FBXL18, LRRTM4, CCDC30, C12orf43, ZNF737, TBC1D22A, DOCK8-AS1, AC004076.7, RP11-756P10.3, RP11-553P9.1, DNAH7, SYP, NWD1

Transcription factor: ZNF677 (zinc finger protein 677)
